Organism: Mus musculus
Source: Alliance of Genome Resources curated wild-type expression
Aspect: anatomical structure

Genes expressed here (14):
- Hoxa3 (homeobox A3): (TS20, RNA in situ) PMID:2904354
- Hoxa5 (homeobox A5): (TS20, RNA in situ) PMID:9603431; (TS20, RNA in situ) PMID:1976088; 1 more
- Hoxa7 (homeobox A7): (TS19, RNA in situ) PMID:8625838
- Hoxa9 (homeobox A9): (TS20, RNA in situ) PMID:7667266
- Hoxb3 (homeobox B3): (TS19, RNA in situ) PMID:8625838
- Hoxb4 (homeobox B4): (TS19, RNA in situ) PMID:8625838
- Hoxb5 (homeobox B5): (TS19, RNA in situ) PMID:8625838
- Hoxb6 (homeobox B6): (TS19, RNA in situ) PMID:8625838; (TS19, RNA in situ) PMID:8104549
- Hoxb8 (homeobox B8): (TS19, RNA in situ) PMID:8625838
- Hoxc5 (homeobox C5): (TS19, RNA in situ) PMID:8625838; (TS20, RNA in situ) PMID:1976088
- Hoxc6 (homeobox C6): (TS20, RNA in situ) PMID:9242489; (TS19, RNA in situ) PMID:8625838
- Hoxc8 (homeobox C8): (TS19, RNA in situ) PMID:8625838; (TS20, RNA in situ) PMID:2575552; 2 more
- Hoxd4 (homeobox D4): (TS19, RNA in situ) PMID:8625838
- Pax1 (paired box 1): (TS20, RNA in situ) PMID:8625838

Structure: T6 vertebral cartilage condensation
Identifier: EMAPA:19374
Parent terms: is a thoracic vertebral cartilage condensation
